Factor: HDGFL2 (HDGF like 2)
Species: Homo sapiens
Database: GTRD 20.06
Method: at least one ChIP-seq meta-cluster of the factor in the promoter, -1000 to +100 bp from the transcription start site

Bound genes (3037):
NT5C3B, KIF9, SLC35C1, ATP5ME, LOXL1-AS1, PPP1R1C, STUB1, PRKACA, SYN3, TRNAU1AP, CS, CAPN5, TRABD, AC093074.1, SDHAF4, SLC35D1, THOC6, HOMEZ, DPY19L3, MTMR4, AL391262.1, LAMTOR5-AS1, CUL9, PRELID3BP5, MRPS5,
CAST, ZNF442, ITGA8, ENSG00000226976, SFXN4, RABGGTB, WNK1, GALNTL5, AC005856.1, FST, C1GALT1, SERINC2, ADGRB2, AC013726.1, HOXA11-AS, FPGS, GADD45GIP1, ZDHHC12, GHR, GALT, AL589935.1, GNE, UBE2E3, ENSG00000258881, ATP6V0D1,
ZNF608, AMIGO2, IRF2, KBTBD11-OT1, COX7A1, NF1, CTSD, PPARD, HADH, H3C12, SIDT2, LGALS3BP, SERPINB6, SH2D6, NPC1, ENSG00000243385, TMEM272, SNORA70, KIN, TRAM2-AS1, PRKG1-AS1, G6PD, CACNA2D1-AS1, ZNF672, CD300LG,
ADHFE1, SLC35A1, ELOVL6, REPIN1-AS1, TBC1D5, TP53I11, VPS36, MED10, COX20, HNRNPU, PRR13, VIM-AS1, SNHG8, LIN9, SLC25A36, CEP250, STOML1, CCDC34, AL139807.1, ZER1, RPL3, ASH2L, SEPSECS, TRAPPC4, ENSG00000237655,
ENSG00000264138, ENSG00000158169, ASPH, ENSG00000270136, PPP2R5A, WDR26, ENSG00000274259, SAMD12, LINC00886, PRSS53, MAP3K10, SAE1, NOS1AP, ABCC5, CIC, PTPN7, NHERF1, TSPAN4, SLC9A1, EIF4A2, PGM2L1, SEL1L3, RHOA, MIR99AHG, RNF169,
BCAM, FBXO4, SFT2D1, EXOSC6, CCNYL1, RBBP4, CCDC200, PPP1R12B, RNU6-826P, PHYH, PPL, SEMA4B, MYADM, PPP1R14B-AS1, NUMA1, AL118558.3, ENSG00000230555, RAB21, MTHFR, SYNM, PCED1A, DOC2A, MYEF2, ANGEL1, PA2G4,
RNF44, ENSG00000256108, ENSG00000249112, FRG1HP, RPL6P11, UVRAG, TP53BP2, DET1, TBX2, LHPP, HOOK2, ENSG00000253603, AC009159.2, AMBRA1, HAS3, HOXA9, ENSG00000186854, DZANK1, NRP2, SLC37A4, CAPNS1, C5AR1, DONSON, LMNB1, AP003467.1,
SNORD89, SAFB2, CA14, DMC1, AC068790.7, MAZ, TRIM25, KIAA1755, GATD1-DT, RNU5A-1, IFT46, MXI1, TMEM131L, MCM3AP, FLJ38576, COMMD5, OSBPL1A, ASXL1, GOSR1, WSCD1, RTL6, PALS1, AC142472.1, ENSG00000244879, FNBP4,
NMRK1, AP001330.1, MAP3K2, PGAM2, MPPE1, AC093726.2, SLC4A4, AC093249.2, ZNF350, ENSG00000243024, COL24A1, VAC14, ZC3H11A, SPINT2, FKBP5, THAP2, AC021087.4, ALDOA, MIR4505, HEATR1, SPOCK1, ENSG00000254553, ZNF213, SPAG9, BORCS7,
CCDC74B, CATSPERG, PRKACB, TIA1, HGS, UQCC3, KDM4B, EDF1, MIR7111, TRAPPC12, AC018761.3, N4BP2L2, TFPI, C4orf36, ENSG00000130703, DZIP3, ENSG00000235058, TAF1D, ENSG00000266865, RFX6, CIP2A, PAIP2, PRR14, UAP1L1, ANGEL2,
TLE4, ENSG00000249249, GEM, DRG1, DHX58, POLR2H, MYO19, AFF1, DESI1, SLC75A1, HEY2-AS1, HEXIM2, SLC38A1, GPR162, PDSS1, XPC, ARSB, ENSG00000242154, ENSG00000270316, FCF1P5, ENSG00000267340, ANKRD46, RNF111, RAB33B-AS1, PRMT1,
KLHL36, CABYR, CIRBP, AC138393.3, LINC02243, PRR5L, LAMTOR5, TOX2, DNAI3, RDH10, HMGB3P31, VPS45, THSD4, RNU6-514P, PGBD1, BCL9L, GAPVD1, LPP-AS2, MECR, IZUMO1, MTSS2, UBA5, USP34-DT, NBR1, COPB1,
SDE2, AC074212.1, ENSG00000271380, AJUBA, HDGFL2, MIR4453HG, ENSG00000249673, ZNF286A, DDX39B, ENSG00000226803, LOC105274304, ENSG00000279537, BZW2, ESYT1, SORBS3, PDXDC1, L3MBTL1, PRKRA, ENSG00000280607, YY1AP1, RIPPLY1, ECI1, ENSG00000258017, RAB14, SPRY1,
ROR2, AP001432.1, ENSG00000233492, EHBP1L1, MFSD12, KCNC3, ENSG00000228415, SRSF3, RHOT1, MBD2, CHPT1, AL844908.1, ANKRD33BP1, ITGB7, TRPC6P5, IFFO2, GPRASP1, MIR4530, IFT70A, JAK1, ZBTB20, CACFD1, LINC03048, C5orf47, HPS4,
RASSF7, ACIN1, ENSG00000269749, BRI3, SNORD35B, LOC729532, TASOR, NOL12, CDK16, MEF2C, AC011939.2, COPS6, CCDC88C, EIF1, TNK2, RNU5B-1, SLPI, NEK1, APTX, SNORD18B, TP53INP1, MIR106AHG, AL049840.3, DMPK, CCDC62,
EP300, ERAP1, UBE2Q2, NANOS1, MTND5P11, RND3, OTUD7B, MACROD1, TNNT2, PKM, LOC124909401, CHEK2, LDHA, AC009269.3, HIPK3, LOC101929308, TMEM42, SPCS1, HACE1, TOP2A, PYGL, VHL, CES2, TBC1D31, TMEM106C,
CEP120, ENSG00000279035, AC135050.5, SNORA38, MIR4258, CUL2, ENSG00000279562, CTRB2, FKBP8, SPESP1, LRFN4, AL078612.1, WDR70, PRDM1, HCG25, AC138956.2, CPNE1, PAFAH2, ANAPC5, RN7SL165P, C21orf58, MAP2K3, SNX33, NCOA3, PCSK7,
LINC01547, MIA3, TRIM3, MMP28, DNAJC27, P2RY12, KANK1, RELA, CROCC, GRAMD2A, TAMALIN, SNRPD1, SIPA1, DIS3L, TNNC1, MNT, ENSG00000277108, FCHSD2, ARF6, GOSR2, ENSG00000280554, SORBS2, RANBP2, AC130371.2, ENSG00000279140,
SNX17, AC003101.2, SLC7A2, AC079305.1, GTF3C3, DUSP5, HINFP, PITX1, FNTB, MTREX, MAPT, ENSG00000228393, TAF7L, ATP5F1D, CEP57, UNC119, CHD3, GATB, SEC24B-AS1, PPP1R10, AC040977.1, AUTS2, ENSG00000231770, MIR4663, TMC1,
RGMB, LRP11, HDAC4, AC015912.3, IRF2-DT, AC090970.2, ENSG00000256378, MIR6781, LDHD, GIT2, STARD5, TNFRSF8, RHOF, INTS6-AS1, Vault, SYPL1, MIR6829, BROX, ZNF511, MEN1, SRRM1, UACA, RNF14, SPECC1, RN7SL518P,
FBLN7, LINC02093, ENSG00000237174, PAX8-AS1, HIP1R, ASAP2, AC127029.2, CAMLG, ENSG00000244717, ZNF251, MAN2C1, C12orf76, SNORA24, AC068987.2, ENSG00000272160, SNORD37, LRCH4, ISYNA1, ENSG00000279491, BMP3, GPN2, DGKD, CLN5, LAD1, TMCC2,
NCMAP, RPL7AP47, PTMA, LRRK2, DALRD3, OR2A12, C1orf198, ENSG00000253227, HINT1, PEA15, AC233992.1, MYLK, MTND6P4, SKA1, RN7SL108P, BMAL2, RAMP1, B4GALT1-AS1, TSC22D3, PLCD3, SDCCAG8, MPST, MYH7B, C2orf42, LINC02593,
ATAD3A, LOC100420531, SNHG1, ZNF789, ENSG00000141858, CAND2, MED26, CD151, CDC25B, ENSG00000279059, EPAS1, CNNM4, FAM53B, PKD1, IRF3, ENSG00000230021, NUP153, ENSG00000214546, ENSG00000225879, MORN3, MDM2, RWDD4, B4GALT6, NOP53, ELMO3,
DNAH11, NAPA, TMEM185A, SNORD117, RAD18, LINC01153, NPM1, UNC45A, AKAP1-DT, ENSG00000267395, CAPN2, APOL4, PCOTH, ZPLD1, ENSG00000279576, TUBA1A, PLK2, VWA8-AS1, TCP1, SDHAP2, RAPGEF4, MAPKAP1, AC092069.1, ABCA10, FMC1,
CPT2, RBM6, DUSP3, ZNF701, DPY19L2P2, KBTBD7, SULT6B1, ENSG00000188280, RAD23B, RXFP4, DNAJC9-AS1, VCAN, FASTK, TRIP4, ZNF148, CEP95, NUP133, INPP4A, PSMB6, DAP3, PCLAF, CCDC9B, ZNF787, SKA3, SOCS2,
NFE2L1, SFPQ, CCDC78, ZNF34, PCBP2, ENSG00000280893, U73169.1, HM13, DQX1, UNC45B, MYL11, MAST2, SMG6, CAMSAP1, PHKG2, RINT1, RNU7-1, AC007688.3, AC034198.2, TMEM223, LHFPL2, AC037486.1, MSANTD2, LRRC14, TNRC6B,
AL139412.1, AKT3, MRPS9, ENSG00000255104, IFT81, LINC03013, ARHGDIA, LONP2, ACTA1, TSC22D2, ENSG00000268889, ZNF26, LGMN, PRDM16, ARPC2, MADD, CKB, SNORD12B, PLEKHA3, MAML1, RFC5, RNU6ATAC22P, RPL13, C19orf38, TTK,
VDAC2, IRF9, ENSG00000258790, IGDCC4, FAM53A, P4HTM, SPATA24, ERAL1, DDX5, CYTH1, CEACAM19, INTS8, AL592114.3, ENSG00000272006, MFSD8, PER1, TENT2, CAPZA2, ENSG00000232068, VPREB3, NTPCR, GTPBP4, ENSG00000280530, AC087752.3, NRGN,
SHROOM1, RPL23, AC113139.1, VSTM2L, RBKS, TZMP1, FBXL7, SCN5A, UGT2B4, NOTUM, ATF4, ENSG00000229931, SERTAD3, ZNF845, ANKRD42, PLAU, INPP5F, HOXA6, GMPR2, FBXW7-AS1, RNU5E-6P, DMKN, ATN1, DENND3-AS1, NKX2-5,
ARHGEF10L, ENSG00000260455, TOMM22, ENSG00000255443, MED31, HAVCR2, SCAPER, SAMD11, VIM, KRTCAP3, B4GAT1-DT, LOC124903398, FNDC5, BLOC1S1, COG3, LSM14B, ENSG00000237892, FRMD5, AC012055.1, COL18A1-AS1, EIF1AX, TMEM40, WTIP, KLHL40, PRUNE2,
CFL1, NAA15, SLC25A6, PWWP2B, MACROH2A2, ENSG00000272822, AC010519.1, AP001453.1, NACA, C9, ENSG00000271099, GPSM2, ENSG00000186369, PFKP, TRMT61A, MED13, AC092868.2, AL645608.1, ENSG00000280202, GABPB1, RNU6-513P, CAPG, IGSF8, MT-TQ, ITGA3,
ATP11C, C2CD5, UBE3B, MROH6, DAAM2-AS1, EPN1, COQ5, ZNF48, TMEM219, MIR762HG, MIR1278, ING4, SIX2, MIR661, AL390786.1, YWHAQ, DUS2, PSMD5, SKI, PABPC4, NADK, DDX52, ENSG00000256987, XRCC3, AL132855.1,
LOC100505774, CDK19, AC114803.1, OAT, EVI2A, SLC33A2, RFC2, CYP1B1-AS1, RABAC1, CCNT2, TRAPPC14, CCDC83, SMAD3, SLC3A2, ATXN7L3, SEM1, HERC4, YAP1-DT, EYA1, MGAT1, FASTKD4, ZNF83, ZNF335, HCFC1R1, ENSG00000270332,
NENF, RAD51B, ZNF823, ARGLU1, ACOX3, TRUB1, ENSG00000272834, SREBF1, RALA, NT5DC3, TTN, MRPS18C, VIRMA, LINC02518, IQANK1, KMT2B, LOC101927609, STN1, TNNT1, PSMB7, SERPINF1, GON4L, BICRA, COPS3, RPSAP52,
PDGFB, CA11, ARHGEF10, LINC02044, MATCAP1, SGCD, RIOK2, ENO4, JARID2-AS1, ANKRD23, PRDX1, NFIC, DUOX1, MED8, AC080188.1, PLA2G4B, TMEM109, PCDH12, R3HDM2-DT, CCDC106, WEE1, HNRNPA2B1, MUS81, LINC00358, PTPN14,
GZF1, AC096677.2, H2AC20, CD276, RNY1P5, MLLT1, ENSG00000259404, DUX4L28, GCA, ATP6V0E2, TRIOBP, CTDSPL, NRBP2, IBA57-DT, TDP1, FER, RPN2, RNVU1-22, TSPAN17, MYDGF, TMEM209, ATM, ENSG00000230140, SSH3, DDX47,
HTR5A, DNAJA3, MIR4782, PARP10, MIR4470, SNORD38B, TMEM258, ENSG00000232202, ACAT2, ENSG00000263627, TNNT3, ACAD10, SLC28A2-AS1, KLF5, MIR3912, MED11, SERHL2, LINC01623, RPLP2, TBC1D14, BTBD19, SLCO4A1, MCM4, LSP1, CD68,
FKRP, ADAT1, MMUT, CDC42, TWIST2, SSR3, SEPTIN9, C2orf15, NUB1, AL390294.1, AC084781.2, REV1, MAN2A2, SRSF7, HS1BP3, IL32, MIR6819, VSNL1, LURAP1, TUBG2, TRPC6, PIK3C2B, ENSG00000259699, SPTB, FEZ2,
IER2, TUBA1B, DUSP6, MT-TW, ABHD10, LINC01474, CRIP2, KMT2D, ENSG00000228252, CXXC5-AS1, STAG1, MMP2, EMC9, DDX11-AS1, RACK1, KIF6, MGAT4B, ENSG00000282836, STXBP5, TIPIN, MB21D2, ENSG00000236890, RBM25, ADAMTSL4, RGS14,
ANKFY1, CELF1, ISLR, AHRR, ZBTB10, AC093620.1, MATN2, MIR4799, RNA5SP392, SNORD88B, SMC5, PCTP, HSD17B1P1, RPLP1, SOD2, MINDY2, MIR6827, ENSG00000225263, ZBTB4, AC022509.4, GPBP1L1, RALB, ZBTB35, RN7SL176P, SNORD48,
IMP3P2, AC025178.1, BIN1, MALAT1, PEBP4, CREM, MRTFA, ACADVL, RAB11FIP5, RN7SL524P, STK3, PLCD1, RHOBTB2, CBFB, CLEC16A, ENSG00000256155, NOP2, FDPS, AC084809.1, RPS3, ELP3, CTSZ, PPP1R21, NABP1, TTC39A,
SYNCRIP, BCL2L12, ENSG00000250343, AL031665.2, SAMD4A, AC093152.1, NEIL2, TMEM248, FRMD6, ENSG00000253125, MNMIP1, ENSG00000259712, SRP19, BMI1, FBN1, RANBP6, FILIP1, SMBD1P, TMED1, TACC2, PRDM8-AS1, NIBAN2, ENSG00000229167, UCHL5, RAPGEF2,
UBAC2, HNRNPF, SH2B1, TSSK3, CAMTA2, ODF2L, SLC36A1, ENSG00000249623, TMEM14C, ITPRIP, NDUFB2-AS1, DCK, IPO5, PACSIN2, PROS1, ENSG00000259409, SIX1, AP2A2, HSPA8, ZNF41, ENSG00000233840, HHATL, MT-RNR1, ADSS1, NOVA1,
FBLIM1, MATN3, ENO3, RAB3D, ENSG00000279126, MIR149, AP001062.2, PPP1R7, CLK4, H3C1, UHRF2, IQGAP2-AS1, RPL11, FAM180B, QRSL1P1, LRRFIP1, CDKAL1, COG4, VPS16, DCBLD1, AC104662.2, AC025370.1, AL159972.1, HIGD1B, TRIML2,
MAP1LC3B, SGPL1, SNORD15A, PRRC1, SNX8, CHSY1, TNFAIP2, ENSG00000283265, ENSG00000272789, ENSG00000227110, MIR5087, FBXL2, BOC, TCEAL9, SLC5A10, MIR210, CUL3, ENSG00000263963, RASSF8, MPI, ENSG00000232059, WDR73, EVL, BRCA1, PPP4R1,
CAP2, DCAF5, TJP1, KIRREL2, SFT2D3, FLII, IQGAP2, AC073957.1, ENSG00000227487, ANAPC15, ENSG00000280416, MIR193A, ANP32A, C17orf100, RPL23AP23, CHD1, DDX50, SP1, MDGA1, ENSG00000229672, MTHFD2L, METTL17, HSD17B6, ENSG00000279692, PER3,
NHEJ1, ENSG00000233871, KIF25, PDCD4, SCAANT1, MIR1470, MAP4K4, TLL2, MIR425, CLDN7, PIP5K1A, MLLT6, ZNF311, RPL34P5, AC026803.1, ENSG00000237786, MYO18B, FBXL15, TBL1XR1, LOC101929494, BECN1, THBS1, TNRC18, SEMA6A, HNRNPL,
SERPINH1, BLOC1S5, RNVU1-2A, TAT-AS1, AC027277.2, RALGPS1, CLCF1, C6orf141, XXYLT1, KDM4C, TSPAN31, MLST8, SBNO2, CD63, BTBD10, FXYD1, SELENOOLP, GGA3, AC112907.3, AC104135.1, MT-ND4, ALOX12, MRPS30, DDX46, EML4-AS1,
DDIT4-AS1, CNIH3, L1CAM, ACTB, MIR221, LMNB1-DT, PIAS1, TPST2, PPIB, GOLGA7, ZNF263, KCNIP2-AS1, SLC48A1, B2M, CSF1R, PPP1R27, S100A10, CEP128, ECHDC2, LINC02104, GTF2I, VAX2, SESN3, DHDDS, MRPS18B,
ENC1, PPFIA3, CSF2RB, STX4, MICAL3, ZFP69, ENSG00000231888, PHF21A, AC005736.2, TSG101, H2BC11, ZNF696, PPP2CB, PRMT9, IBA57, SYNE1-AS1, AP5Z1, TEX264, PDLIM4, MIR4664, GALNT11, EEF2, DDX55, ENSG00000258101, DOP1A,
CPSF1, ZEB1-AS1, RNF220, TAB2, ATF7-NPFF, AHSA1, REV3L, RNU6-195P, FTL, KIF1C, RPL7, SNHG29, CCDC50, MRPL57, RAD52, XPOT, OCA2, SPG11, SMIM14-DT, TTLL5, RN7SL380P, AL450992.1, AC108488.1, HSPA1B, KLHL3,
MIR130AHG, ANKLE2, ASIC4, TBC1D30, FGFR4, AL355075.3, ENSG00000257379, AL392172.1, PARS2, XIAP, RPL23AP5, EIF4ENIF1, PPP1R14B, GPR107, MCUB, ENSG00000249679, ENSG00000281635, OXTR, LINC02739, DES, ERCC4, GRINA, ALG3, ENSG00000139323, ENSG00000244668,
TREML1, MAT2A, TCF7L2, MIR1-1, FGF7, LUC7L, FZD4, RRP7BP, FBXW7, RGS3, PRORP, NISCH, ARSL, GPRIN2, CCNY, ZBTB8B, COPS2, YARS2, ENSG00000279526, ORMDL3, ERBB2, TMEM150A, DOK1, ZNF689, UBXN7,
ENSG00000258653, VAV3, KIF27, ANTXR1, TBC1D23, TTC17, SCN4A, AL360181.4, LOC124904546, SLC16A1, STPG1, LIMCH1, AC126696.1, ETHE1, FCSK, CTBP1-DT, AC010973.2, RAI14, ENSG00000180189, GFRA3, CASP8AP2, GPSM1, LOC124900275, AC007292.3, ENSG00000205625,
RNU6-724P, ARMC5, AC245140.2, NBPF1, COBL, TRAJ27, CTNNB1, PTP4A1, PNPLA2, MIR1972-1, SNHG15, RAD23A, ENSG00000250622, MED24, DLG4, EP400, SNORA10, ICMT-DT, CDC27, RMI2, RPS6KB1, ADAT2, TSR1, NFATC3, SRSF11,
RUBCN, MSL1, ENTREP3, ENSG00000205579, SUPV3L1, RNF126, AC009133.2, PAQR8, TPGS2, FOXC2, FBXL14, MIR4492, RAPGEF3, MAP2K2, RNU6-1136P, UNC13B, ENSG00000277967, TBC1D19, ENSG00000269590, LRP1-AS, PPFIA4, SMARCAD1, RPL10A, STAG3, AMOTL2,
TSPO, PTPA, AL078581.2, ZFHX4-AS1, SNORD27, SPTAN1, PTK2, SH3GL1, RN7SKP259, HMBS, FAXDC2, KANSL1, UTP11, KDM3B, MORF4L2, LINC01082, GPC2, ENSG00000236200, AL356481.3, RNU2-72P, INO80C, DOCK7, GGT5, INAVA, ENSG00000272476,
SRRT, AP001178.1, QRICH1, ENSG00000256966, DEPDC5, ENSG00000214289, CAT, HSD17B10, LENG8, ENSG00000278621, RNF213, ENSG00000231881, DUSP11, MIR6757, GATA6-AS1, ENSG00000226825, PHC2, CBLB, AC135048.2, KAT8, S100A16, ENSG00000279450, DLG5, RBMS3-AS2, IGLV9-49,
LINC01359, ADORA1, HMGB2, NAA38, ENSG00000260274, RELB, FITM1, OCIAD1, MRPS30-DT, RPL21P29, RAB22A, ZNF577, AC064836.2, RNU6-1020P, FBXL17, HMGCR, BCL7C, DENR, SCAF8, MTCYBP18, TBC1D32, GNPNAT1, TUBA1C, TAX1BP1, NEK3,
LOC105369187, ECH1, ENSG00000283321, PPIA, TNS1, STC2, AC002401.4, CLN8, ARHGEF2-AS1, SAMD14, ENSG00000272162, ENSG00000281501, R3HDM2, MIR22HG, DPYSL2, CYBA, CLCN6, CUL7, AHR, CCDC66, MTIF2, SATB1, ENSG00000249262, TICAM2, NDUFB9,
RAB3GAP2, CYRIB, MKLN1-AS, EXOC7, NDUFC1, DCP1A, TRAJ28, RNF225, PLA2R1, DMRTA1, TJAP1, ENSG00000250973, CFAP44, E2F1, SPRYD7, OLAH, ARID3B, BLOC1S5-TXNDC5, PPM1G, PHLDA1, GRN, EML6, MT-TL1, ZNF337, DKK1,
SLC29A1, CRIP1, ENSG00000223478, GAA, ING2, ZNF688, RAB19, MIR4500HG, SHC1, WDR1, AL732292.2, TAGLN2, CSNK1G2, MFGE8, RPL5P11, ENSG00000151327, ENSG00000230415, KDM2B, NUDT22, SUSD1, MED17, CDC34, TCP11L1, RPL37A, MBD6,
HECTD1, TBL2, ASAH1, ENSG00000244086, ZFAND3, RN7SL499P, AC005828.4, RAI1, PBX1, TLE5, ENSG00000177738, TAGLN2P2, COXFA4, SLC4A2, PLCXD1, COX6A2, PDLIM1, RPS25, ZNF213-AS1, RN7SL351P, GSK3B, NMT1, ENSG00000267140, CROCCP2, CDC42EP3,
CHIT1, ARID4B, KLHDC1, RNVU1-33, TAF10, DIABLO, LARGE1, PROSER2-AS1, LINC00629, MMS19, MKNK1, TRAPPC8, DDX41, ENSG00000279753, RIOK3, MPND, DDI2, MAPK1IP1L, PMS2P3, AC009522.1, ANXA2, WDR11-DT, CDKN1B, SMARCB1, TXLNB,
GNS, SNHG20, RERE, SECISBP2L, JAK2, ADSL, SLC16A10, ENSG00000270986, SCAI, ENSG00000258311, ENSG00000196295, LINC02205, NAXE, GNL1, OPN5, ENSG00000221857, EFNA5, ZFPL1, ENSG00000269968, EPG5, ZNF219, DHRS12, ENSG00000239944, DAPK3, RNY4P25,
IGFL2-AS1, RAB26, KAZALD1-DT, SETD9, ARL2, FN3K, SNAP47, RTN4, TSGA10, RPS12P5, RHPN1, MTERF1, NFE2L2, STXBP5-AS1, PCK2, TNS2-AS1, PCBD1, H3-3B, NOL11, XRCC2, ITGA5, SNORA64, PSME3, GRAMD1A, PITX2,
TMEM192, ENSG00000176124, TTC39C, LENG8-AS1, MMACHC, RGS10, TTC23, ENSG00000278013, TAFA3, ZNF761, PDGFA-DT, FAM110B, LOC124900306, GMEB1, RPL31P55, XPO6, MPDU1-AS1, NDUFB4, PRDM15, ENSG00000228076, LCAT, ENSG00000248015, PARP15, ABCG4, SFT2D2,
RPL4, SGSH, CNIH2, BRF1, ZBTB37, ENSG00000253180, DAZL, CSDE1, AP006287.2, GET4, WAPL-DT, DPY19L3-DT, SAP130, SUMO3, AC026471.5, HYI, FIS1, WDR45, LANCL2, RHBDF2, SLC16A3, VEZF1, AC009509.2, SNORA31, GSTZ1,
TMEM39A, OTUB2, ATP5MC2, EPS8L2, MYO18A, HIF1AN, DLG1, SLC16A13, AC074286.1, ENSG00000258565, ENSG00000198106, VEGFB, NEURL4, CRHBP, LOC124900552, TUBB2A, EED, RGL2, PIP4K2B, PEX3, ENSG00000156273, RN7SL311P, ARPP21, ZC3H4, GLIDR,
TBC1D1, MORF4L1, ORAI3, KMT5A, BTNL8, RALGAPA2, PTPRS, PLEKHB1, ZFAND2A, CSNK1D, MIR5587, POLN, ZBTB38, FARSA, TFRC, SQSTM1, CRELD1, P2RY13, TNFRSF1A, RNU6-323P, LRRC8D, SNX9, UBAP2L, ELK3, ENSG00000141979,
THRA, MICU3, SNORD16, XRRA1, ENSG00000234811, AC009961.1, ANK3, RN7SL597P, NFKBIB, ENSG00000240875, TMEM94, NPRL3, HOXB4, ABHD17C, MDS2, MAD1L1, AC103702.1, LOC105370921, ENSG00000253772, ISG15, CHERP, DNAJC9, FBXO24, EGLN2, CAB39L,
TTC24, PSMF1, RAB40C, COG8, RNY3P1, RASSF1, PITPNM2, CCDC6, ENSG00000278292, SNAPC3, DBF4B, POLM, AC026803.2, SNORD88A, LINC01409, AC092849.2, CCDC138, ENSG00000228327, BCKDK, PRPF39-DT, ESPL1, SGTA, LOC124906892, PHF10, AL160408.3,
SRRM2, POGZ, SNORD2, PICALM, PCGF3, UBE2M, RPL21P109, PMP22, ENSG00000265401, AL513327.1, CDC42EP1, RNU5D-1, PPP1R8, TMEM184B, RN7SK, RPL6P2, CYP27B1, SLC39A13, CFAP97D1, GDPD3, MTSS1, ENSG00000257303, ELF1, SHBG, JKAMP,
ZNFX1, C8orf82, STRAP, ENSG00000237279, MT-TF, VRK2, CEP63, ACTN4, NCOA4, CRK, INTS6, CDC42EP4, PIDD1, IREB2, RUFY2, SEMA4A, RYK, LOC101928796, AC079313.2, AC083841.3, TAS1R3, NR3C1, ZMYND8, RPS17, NDC1,
AP001107.2, PCGF1, RGMB-AS1, CHD2, ENSG00000253135, PTPN12, COL11A1, NEAT1, TKT, GCDH, RNA5SP379, MRPS31, NR2C1, WBP4, AC025947.1, STK33, UBE2Q1, IFFO1, PEBP1, GNAI2, ENAH, NUDT6, SETD1A, ENSG00000233396, CDH24,
METTL14-DT, ENSG00000268083, FAM204A, ENSG00000186184, TMTC4, ATP1A2, HCG15, MAPDA, RIT1, LAMA4, ABR, RNU2-2, STAU2-AS1, ENSG00000260093, BBS9, VPS9D1-AS1, SCMH1, SEC61A2, P4HA2, ZFC3H1, AL031666.3, DDAH2, UBE2N, RN7SL472P, PHF23,
AL359258.2, TSSC4, CLP1, AL024474.2, AC008764.6, PLAAT3, CIRBP-AS1, MIR616, ENSG00000267662, DNAJC12, RAB11FIP3, RBM26, HNRNPH3, ENSG00000228976, FASTKD5, KAZALD1, DHX9, NEK8, RDH5, ADAMTSL5, CLEC4A, EXOSC10, PRRC2C, JADE3, VPS9D1,
NCAM1, ENSG00000278868, RBMS3, PLPPR3, RPL34P30, ACSL1, TPM3P9, RN7SL442P, RSU1P3, ARHGAP4, ANAPC13, ARFIP1, AC008875.1, MYL12A, HNRNPC, SNHG32, RNU1-19P, ENSG00000270856, ENSG00000218418, TINAGL1, SPEG, EML1, PSMA1, TULP3, RPS4X,
ZNF561-AS1, SEMA4G, PTCH2, LINC01089, IDH3G, HNRNPH1, TRGV7, RABGAP1L, SP3, SLC66A3, ENSG00000228782, LIMD2, SCRIB, ALG14, DDX39B-AS1, CYYR1-AS1, FDFT1, ZWILCH, PIGU, LINC01886, TLCD3B, DIXDC1, ENSG00000186301, ENSG00000248121, ZNF106,
AOPEP, DBNL, SHPRH, PTPRK, DPPA4P2, DEK, DOCK11, ANKRD42-DT, WDR11, RBM4B, AC115989.1, TECR, HACD3, SENP1, COX15, MIR1284, DNAJA1, HMGN2, GLRX, RASSF4, AMY2B, UBOX5, AP001269.4, MIR191, AHNAK,
CCNH, TIPARP, SNORD54, ENSG00000237298, IL17RC, HOXA1, RORA, LINC00703, MYOM3, LYRM9, DNAJB1, MT-CO1, NDUFS2, ING5, LLGL2, ENSG00000229299, POLG2, ARHGEF2, MIR6821, ENSG00000279257, ZNF7, CBX8, HYAL2, VPS18, PI4KB,
PKP3, NTMT1, TSC2, FAM107B, TACC1, ENSG00000278050, ITGB1, COL1A1, MEMO1, RNU4-59P, MIR3681HG, ZSWIM7, COPG1, LINC02868, CXXC5, KBTBD2, ENSG00000242531, LINC00687, BBS4, ENSG00000250620, MAK16, AP001619.2, KNOP1, MIR4261, RFESD,
BTNL2, APRT, ENSG00000267125, GIT1, GPR137, MTND2P2, ITGB1-DT, KLHL21, MIR4710, PRKCH, DHX32, ROPN1B, Metazoa_SRP, TP53I13, RPS2P46, OTUD3, SYCE3, B3GALT4, TAOK2, HMGXB3, TXNDC15, ENSG00000236017, GPT, ENSG00000237797, TNPO1,
UNK, MIR542, NRG4, STX10, A2ML1, NT5DC2, GSTP1, ENSG00000277599, ITGA7, MED7, LMNA, ENSG00000231395, PLEKHM3, NGLY1, LOC124902827, AVPI1, AC118754.2, MAN1B1, ARF3, MOB1AP1, ENSG00000257839, FRS3, TATDN2, ENSG00000255050, AC008897.3,
RNF187, ENSG00000251184, SNORA65, TTLL6, MYH9, TXNRD2, MAP9, LINC02909, ADD3-AS1, LOC101929073, BMERB1, KMT2E, CKS1B, ENSG00000267905, SLEAR, ZNF84-DT, ECM1, SYNGR2, AL133551.1, ENSG00000272356, POMT2, SNORD84, SYNGAP1, PAPSS2, IGF1R,
OGA, SEC24D, NABP2, AC131391.1, MCRIP1, UBC, AC012313.9, SNORD28, LTBP1, FYN, ABCA7, SNORD12, EPHA4, MYLK3, MESD, PLXDC1, MCC, CCDC85B, EHD1, ENSG00000260618, HHAT, GDF9, CCL27, AC068025.2, LOC102723566,
ENSG00000272869, EPN2, MIR210HG, MIF, LINC01885, AC046143.2, ENSG00000233805, PRR3, SALL2, LAMB1, BCL7B, FSCN1, LARS1, MACF1, SLC45A4, C18orf54, SMIM14, MIR548AL, SLC38A2, AC008403.3, NHSL1, TEAD1-AS1, ENSG00000241991, ENSG00000215440, PPIL2,
MIR4276, LMCD1, AP003419.3, AC020765.2, CRTC1, DCAF11, AP3D1, SSPOP, ZBTB20-AS5, FGFR1, PPP1R11, LMO7-AS1, PPP1CA, RPL32, SPEN-AS1, NDUFAF3, MICAL1, PNRC2, INCA1, PXN, ENSG00000262831, CPSF7, AC108058.1, RPP38-DT, AP000944.1,
DNMT1, RNU6ATAC7P, ENSG00000280232, FRMD4B, SLC26A11, CTBP1, NOP58, RNU4-27P, AC026780.2, AC007029.1, SLC25A44, CASC2, AC119427.1, TNS2, ATP6V0A1, BARX2, CENPT, RUSC1, LOC101928525, MTG1, FRMD8, ENSG00000277782, PBLD, DISC1, TGFB1I1,
SSR4, ZNF397, KLF2, ENSG00000259286, NUFIP2, LUZP1, CNOT12, PHF1, ARPC1B, BTBD2, ENSG00000214106, DCUN1D2, DZIP1, CALM1, PPARG, TNFRSF19, ZNF780A, MICOS10, EEF1A1, TBC1D9B, CSF1, MDK, CYSRT1, SUN2, LAMTOR1,
SERTAD3-AS1, PBDC1, ENSG00000250061, MRPL53, DDX17, GNMT, AL033528.2, WDR74, SIRT1, PXDC1, KCTD5, AP005329.3, NR2F6, RPL37, NFYC, ANKRD55, STK40, CHMP2A, LBHD1, MAP3K14, DVL2, FLAD1, FLT3LG, MDC1, CBFA2T3,
KIF23, RPS8, ENSG00000276107, MBD1, KPNB1, TLCD2, PRRT2, PEX19, ENSG00000197912, ELP2, VSIG10L, HMGA2, CORO7, PRICKLE3, NSMF, CYB5D1, NFIX, AGAP3, RN7SL209P, LINC02609, AKAP13, UBR4, SEC22C, SENP8, ACYP2,
ZBED4, CCL28, ENSG00000270084, GTPBP2, SLC35B4, MOK, ENKD1, TCAF1, HUWE1, ENSG00000228323, ENSG00000228242, GRIN3B, MOB4, MGST3, AC011510.1, TARS3, DIPK1A, CFAP43, STK38L, CMC1, AC006441.3, ENSG00000234967, ZNF649-AS1, FAM220A, PDP1,
CRLF3, DDAH1, LATS2, SHOC2, ANO8, RNU4ATAC16P, LMTK3, UBE2C, MGRN1, TCEAL1, SLFNL1, ENSG00000232474, CASC18, AC004702.1, PACS1, MPDU1, SLC2A4RG, ETFA, SAT2, ARHGAP19, USP19, QKI, CCSAP, ZNF19, SRSF5,
ENSG00000257341, CCDC17, GTPBP3, SHD, ENSG00000230030, IFTAP, ATP2C2, AC055811.3, TBC1D8-AS1, RPP40, SMYD5, ZBED8L, ZNF451, CTSB, FHL1, CHLSN, SIPA1L3, RPL41, AL136376.1, ENSG00000261423, STARD6, CLK2, DYRK1B, RAB3IL1, AC004466.2,
THEM6, OVOS2P, ASB8, EPHA2, KCNB1, SLC25A37, FUCA1, BCAR4, CRX, DLG2, ENSG00000275468, TYMS, RN7SL444P, DGCR8, PELI2, SNORD13P1, COLCA1, ELOA-AS1, ENSG00000250914, GATA4, MLLT10, CTDSP2, GPRC5B, U47924.1, CAPN12,
NAB2, MTHFS, SCRN2, PDXP, ENSG00000224727, RN7SL760P, RPL39P16, DST, FASN, CEP112, GOLPH3L, FUS, ENSG00000267002, AC084211.1, CD63-AS1, BRD2, SGCA, AURKB, DLL3, BRIP1, LOC105371083, AP001172.2, DRC8, PPP2R3C, AKT1,
ENSG00000257808, WDR83, ENSG00000255507, AC006960.3, TPM4, ZFP36L1, DHRS13, TMBIM1, MEF2A, TCTA, PNISR, ABCA2, POGLUT1, PRP4K, MAMDC2, ENSG00000256514, NCOR2, RNU1-7P, NMT2, PLEC, GCNT2, TPGS1, Z69720.1, LINC01585, PPP1R9A,
YEATS2, CCNL1, FXYD3, TMEM126B, COMMD4, USP44, LNPEP, H2BC17, EFEMP2, CDC5L, ARK2N, CYB5R3, HOXA10-AS, LINC01399, ENSG00000207922, COQ9, GPC1, LMO7, ENSG00000238045, AC133550.3, RAB7B, RNU6-287P, HNRNPA1, MIB2, DEAF1,
WDSUB1, OAZ2, PDZD7, MOV10, RBM19, BSCL2, GSK3B-DT, LMBR1L, MIR3132, MYO1C, ZEB2, STOX2, LCNL1, CKAP4, MFF, ARIH2, PRKAB1, DYRK2, LSM12, LTC4S, STARD9, ZNF395, SLU7, STX16, SWAP70,
BPHL, NEMP1, DNM1L, WDR83OS, PSD3, PSD, INPP5J, ZNF785, AC026471.1, DCAF17, DNAH14, SMARCD3, RBM39, USB1, TMEM86A, TRMU, ENSG00000281039, ENSG00000232228, CA13, SRA1, TRPT1, MIOS, MAN1A2, RAB34, GBA1,
NMRAL1, CNPY4, ENSG00000266356, AL049840.4, AC090753.1, Z97205.1, TIMM29, MTCL2, ENSG00000279840, LSM8, AKAP1, CHCHD6, ENSG00000223768, SLC15A4, STARD3, RILPL1, MTARC2, CCDC110, COLGALT2, ARID1B, SMIM5, RPL37A-DT, TPM1, MUC1, DSTYK,
AC099066.1, ASB1, C12orf56, RGS12, MTCO3P12, BSDC1, KIFC3, DGKZ, BAG2, DARS1, FIRRE, ZACN, EPS8, HOXB-AS4, LSS, RPL21P111, PRPF40B, SH3RF2, NCOA1, MOB3C, INPPL1, ERVK3-1, THOC5, GTF3A, NUP155,
IL20, SRPK2, PPIC, AK3, GXYLT2, PCMT1, ENSG00000254699, DNAJB2, ALDH1A1, ACSL4, NFX1, PACS2, SIGIRR, GOLGA8B, SPATS2L, RARS1, NFKB2, TNIP2, HSD52, NCOA7, LSM14A, ZNF629, ACAA1, SHISA4, QSOX1,
PPRC1, RNU6-992P, HDAC7, AL590822.1, DENND4B, PSRC1, FAM174C, PRICKLE2, ASAH2, AC008264.2, CSTF2T, EEA1, APH1B, KCTD11, COMMD1, ENSG00000262619, CCDC150, OXSM, AGL, RNVU1-34, MSANTD2-AS1, DUSP19, ACAP2, APC, TOMM6,
CCNG1, LINC00896, AC018761.2, RNY4P20, H2BC14, HSF1, CUTC, PTGR2, ITPKA, PPME1, KLHL10, ABHD17A, JUN, CD81, LOC124900285, TMEM170B, RNA5SP465, AC092067.1, P3H4, USP54, PDXP-DT, MYL6B, PHLDA3, EXD2, AL392046.1,
ENSG00000277764, SLFN12, ENSG00000280143, SKAP2, MARK3, HOXB-AS3, MEIG1, GYS1, PHOX2B, AGER, ATP5MGL, ZBTB9, LINC01779, LRRC28, TMEM50B, GAD1, AC007922.2, RNU4-73P, TBC1D24, RNA5S12, LAMA5, ENSG00000225046, PRELID1, METTL9, CRHR1,
BCL2L1, RPL15P11, AC079447.1, CIAPIN1, PTPRF, TCEA1, SRCAP, MST1, KLF2-DT, SPTSSA, MICB, MYL5, HNRNPR, ANLN, C12orf57, ENSG00000267299, H2AC21, RLBP1, CSK, RPL34P7, VPS41, LINC01339, STPG4, GRWD1, LINC02168,
MBNL2, S100A2, PDGFA, LIF-AS2, KLF6, SAP25, KCNJ5-AS1, SMARCD2, JTBP1, Y_RNA, HOXA2, PDK2, ADARB1, AC092440.1, LINC00607, LOC101926907, AGBL5, SLC39A13-AS1, AQP10, TMEM109-DT, AL354811.1, EEF1A1P4, RDH11, TLNRD1, NIT2,
DNAJA4, SLC38A6, TLCD1, NDUFB10, AC019254.1, ASPHD2, CHD4, ENSG00000263787, HCLS1, GAS5, ADAM15, PTGER4, AGBL3, LOC100131785, EFCAB3, COX4I1, AC024909.1, LNC-LBCS, ARL2-SNX15, RBM22, RAB29, RABGEF1, TEX2, ENSG00000197182, ENSG00000245552,
ENSG00000220848, ENSG00000248275, HDGF, ENSG00000278592, ENSG00000259641, PYGO2, PIK3R2, ENSG00000251550, HAS2-AS1, UBE3D, UIMC1, SNRNP200, TMEM18, ENSG00000213904, DGAT1, AL590723.1, EGLN3, PDCD7, CCDC112, RHPN1-AS1, DUS3L, NOCT, TRIM5, DCLK2, LMO2,
VAT1, ALS2, ZBTB22, MIR4633, TRIO, TRIM52, AC015813.1, LGALS8, SEC14L1, SEPTIN7P1, ZMIZ2, RN7SL684P, NFE2L3, TARBP1, HIF1A-AS3, C11orf52, TIAL1, ENSG00000268230, SOCS2-AS1, AC024267.5, CPEB2, AP006621.1, MORC3, ENSG00000249069, MAP4K1,
MIDN, B4GALT7, VCPKMT, UBA1, PFDN1, HERC1, STX16-NPEPL1, FBXO7, SUSD6, FASTKD2, TMEM44, AL138995.1, LINC01684, CCNG2, MIR200CHG, MARCHF7, FOXO3, RBIS, LUC7L2, FAM76B, PIWIL4, MED15, PDCD2, YBX3, SCARNA14,
EP400P1, ENSG00000228274, ENSG00000279821, ZEB1, HGFAC, STMN1, TMEM69, KANSL3, PFDN4P1, COX6CP7, GPRC5A, FOXK2, AL591848.3, CD82, PLA2G15, CALD1, RO60, SMOC1, LOC101929305, GDF5, DOK7, MPZL1, CNOT1, MIR1322, AC011498.1,
DNAJC1, RN7SL162P, CTNNA1, NKX2-3, ALAD, DAB2, YPEL4, SDSL, MN1, DENND2B, SETP11, AC008735.2, CRACR2B, EPB41L5, POLB, UBE2D3, MXD1, ENSG00000233483, USP3-AS1, ANKMY1, TRMT2B, CCT5, UBE2J2, ENSG00000225416, MDH1B,
ADRA1A, ENSG00000178082, LINC01562, TMEM14B, AC087477.4, ENSG00000229291, CD81-AS1, RTCA, PLXNB2, MIR100HG, CDT1, TRBV8-1, MUC13, AC084871.1, UBXN6, ENSG00000272663, SPIDR, AC009560.1, RPL3P1, TUBB, LINC02800, ZNF282, NRBP1, ENSG00000236409, SEMA3B,
EFL1, RAP2A, AL161640.1, EVI5, AC026726.1, CDKN2C, RPL10, ENSG00000268279, TNNI2, RN7SKP18, TMEM245, LSM11, ELOA, USF1, KAT6A, AC022613.2, SLC4A5, AL136298.1, FRS2, TENT4A, RAPGEFL1, ENSG00000276718, ENSG00000227758, FAM133GP, ZNF74,
ATOSB, SLC27A5, USP7, PHYKPL, LOC105372165, LINC01411, GSEC, PARP1, SHISA2, VWA8, FRY, RPL21P92, C2CD4D, IL16, IGLVI-63, RPS2, MT-ND1, TBC1D10B, PLA2G6, ITGA9-AS1, CASP7, NR0B2, NUDT3, SACK1E, TRAF3IP2-AS1,
RBMS3-AS3, LINC01569, PIGV, WDR81, RSRP1, MARCHF6, VPS52, BCAR1, GRHPR, XRCC6, RAB18, GSTA4, LTBP3, MYO3A, CREBBP, AC079414.3, ENSG00000225475, PDXDC2P, STAG1-DT, PRPF19, ENSG00000188365, ATXN7, PITPNM1, CDK2AP1, OSBPL5,
ENSG00000223946, INTS13, KCNQ4, S100A14, EEF1G, MFNG, IFIH1, TMEM144, MKS1, FBXL3, SLC66A2, SNORA73B, MPV17, DNAJC4, RPL18, ZSCAN9, SNORD38A, ANKRD27, AHCYL2, TCOF1, CPEB2-DT, ATP2A1, GGA2, FAM117B, IMPDH2,
CFAP410, RRM2B, SGMS2, ENSG00000279243, TEX261, NKTR, PSMA4, LOC124900434, PLEKHH3, SDHA, AP000781.1, FZD4-DT, MAPK6, DRC4, MRPS21, NDUFAF5, PFKL, NR2F2-AS1, FLNA, SMURF2, UQCC5, IMP3, RN7SL606P, ALOX5AP, MEIOC,
FAM13B, KNSTRN, PKD2, MARCHF2, MRPS9-AS2, H3C6, PIN4, SNORA73A, RNF149, ENSG00000259279, FBLN1, NEXN-AS1
